Coryphaenoides acrolepis: curated Gene Ontology annotations
Source: UniProt-GOA
Evidence codes: ISS sequence or structural similarity

cell body (cellular component, GO:0044297)
- Q78DQ1 (Skeletal alpha-actin type-2): located in, ISS (part of mesenchymal stem cell)

cytoplasm (cellular component, GO:0005737)
- Q78DQ1: located in, ISS (part of mesenchymal stem cell)

filopodium (cellular component, GO:0030175)
- Q78DQ1: located in, ISS (part of mesenchymal stem cell)

lamellipodium (cellular component, GO:0030027)
- Q78DQ1: located in, ISS (part of mesenchymal stem cell)

mesenchyme migration (biological process, GO:0090131)
- Q78DQ1: involved in, ISS

positive regulation of gene expression (biological process, GO:0010628)
- Q78DQ1: involved in, ISS (has input UniProtKB:E1C3A6)
